Organism: Schizosaccharomyces pombe
Source: PomBase single-locus phenotype annotations

Genes whose perturbation gives this phenotype (14):
- arb2 (argonaute binding protein 2): arb2delta (deletion, gel electrophoresis) PMID:20178743
- lid2 (Lid2 complex histone demethylase subunit Lid2): lid2-j (unknown, Not assayed or wild type, cell growth assay) PMID:18957202
- arb1 (argonaute inhibitor protein 1): arb1delta (deletion, gel electrophoresis) PMID:20178743
- clr4 (histone lysine H3-K9 methyltransferase (Suv39) Clr4): clr4delta (deletion, gel electrophoresis) PMID:20178743
- rmr1 (meiotic recombination protein): SPCC1442.04c-int2delta (fusion_or_chimera, Not assayed or wild type, transcript expression level) PMID:24210919
- tas3 (RITS complex subunit 3): tas3deltaTAM (partial_amino_acid_deletion, Not assayed or wild type, Co-immunoprecipitation experiment) PMID:19394293; tas3-L479E (amino_acid_mutation, Not assayed or wild type, Co-immunoprecipitation experiment) PMID:19394293; tas3-I471E (amino_acid_mutation, Not assayed or wild type, Co-immunoprecipitation experiment) PMID:19394293; 1 more
- swi6 (heterochromatin (HP1) family chromodomain protein Swi6): swi6delta (deletion, gel electrophoresis) PMID:20178743
- cid14 (TRAMP complex poly(A) polymerase subunit Cid14): cid14delta (deletion, gel electrophoresis) PMID:20178743
- cwf10 (GTPase Cwf10): cwf10-1 (amino_acid_mutation, Not assayed or wild type, transcript expression level) PMID:24210919
- nrl1 (NRDE-2 family protein): nrl1delta (deletion, transcript expression level) PMID:24210919
- rrp6 (exosome 3'-5' exoribonuclease subunit Rrp6): rrp6delta (deletion, gel electrophoresis) PMID:20178743
- rik1 (CLRC ubiquitin ligase complex WD repeat protein Rik1): rik1delta (deletion, gel electrophoresis) PMID:20178743
- rmn1 (MTREC (exosome adaptor) complex RNA-binding subunit Rmn1): rmn1delta (deletion, transcript expression level) PMID:24210919
- chp1 (heterochromatin (HP1) family chromodomain protein Chp1): chp1delta (deletion, gel electrophoresis) PMID:20178743

Further genes annotated to more specific terms (31):
set3 mlo3 dcr1 dri1 cdc28 epe1 rdp1 mas5 cid16 stc1 prp12 prp10 ers1 prp5 ago1 mms19 tgs1 saf1 mug174 rpb2 saf5 cid12 pir2 pac1 sgf73
dsh1 smd3 sde2 cdc20 hsp90 prp16

Phenotype: decreased siRNA level
A cell phenotype observed in the vegetative growth phase of the life cycle in which the amount of mature siRNA measured in a cell is lower than normal.
Identifier: FYPO:0004205
Synonyms: decreased mature siRNA level; decreased siRNA level during vegetative growth; decreased siRNA transcript level; decreased small interfering RNA level; reduced siRNA level
Parent terms: is a decreased RNA level during vegetative growth
Child terms with annotated genes: decreased centromeric outer repeat transcript-derived siRNA level (38); siRNA absent from cell (16); decreased borderline-derived siRNA level (1); decreased silent mating-type cassette transcript-derived siRNA level (2)
